Organism: Rattus norvegicus
Source: Gene Ontology annotations
Aspect: molecular function
Evidence codes: IBA biological aspect of ancestor; IEA electronic annotation; ISO sequence orthology; ISS sequence or structural similarity

Genes annotated directly (3):
- Nmnat3: enables, IEA; IBA; ISO
- Nmnat1: enables, IEA; ISO
- Nmnat2: enables, IEA; ISS; IBA; ISO

GO term: nicotinamide-nucleotide adenylyltransferase activity
Catalysis of the reaction: beta-nicotinamide D-ribonucleotide + ATP + H+ = diphosphate + NAD+.
Identifier: GO:0000309
Synonyms: ATP:nicotinamide-nucleotide adenylyltransferase activity
Parent terms: is a adenylyltransferase activity
